# Platelet thrombus

Organism: Homo sapiens
Source: Enrichr library DisGeNET
Set type: genes associated with a disease
Resource: https://www.disgenet.org

Genes (9):
CTSG, F3, GJA4, ITGB3, P2RY12, PLG, SERPINE1, SVIL, VWF
